muscle myosin complex
Macaca mulatta, Gene Ontology annotations

A filament of myosin found in a muscle cell of any type.

Identifier: GO:0005859
Parent terms: is a myosin II complex; part of contractile muscle fiber
Aspect: cellular component
Evidence codes: IEA electronic annotation

Genes annotated directly (2):
- MYH11 (myosin heavy chain 11): part of, IEA
- MYH10 (myosin heavy chain 10): part of, IEA
